# PD226807

Organism: Homo sapiens
Source: Probes & Drugs

Targets (8):
- MAPT (microtubule associated protein tau): biochemical pActivity 4.55
- POLB (DNA polymerase beta): biochemical pActivity 4.05
- RORC (RAR related orphan receptor C): biochemical pActivity 4.45
- IMPA1 (inositol monophosphatase 1): biochemical pActivity 5.5
- LEF: biochemical pActivity 4.9
- LMNA (lamin A/C): biochemical pActivity 4.9
- ALDH1A1 (aldehyde dehydrogenase 1 family member A1): biochemical pActivity 6.65
- NPSR1 (neuropeptide S receptor 1): biochemical pActivity 5.3
